Set: MP_PREMATURE_HAIR_LOSS
Species: Mus musculus
Database: MSigDB 2026.2.Mm, Mammalian Phenotype Ontology
Description: release of fur at an earlier than expected time
Exact source: MP:0005114

Members (15):
- Cdk5rap2 (CDK5 regulatory subunit associated protein 2)
- Coq9 (coenzyme Q9)
- Dsg3 (desmoglein 3)
- Efemp1 (epidermal growth factor-containing fibulin-like extracellular matrix protein 1)
- Irf2 (interferon regulatory factor 2)
- Klhl24 (kelch-like 24)
- Lyst (lysosomal trafficking regulator)
- Msx2 (msh homeobox 2)
- Ndufs4 (NADH:ubiquinone oxidoreductase core subunit S4)
- Ntmt1 (N-terminal Xaa-Pro-Lys N-methyltransferase 1)
- Polg (polymerase (DNA directed), gamma)
- Sfn (stratifin)
- Sharpin (SHANK-associated RH domain interacting protein)
- Zdhhc21 (zinc finger, DHHC domain containing 21)
- Zmpste24 (zinc metallopeptidase, STE24)
